Gene list: hsa-miR-629
Species: Homo sapiens
Database: Harmonizome dataset TargetScan Predicted Nonconserved microRNA Targets
Description: microRNA 629. microRNAs (miRNAs) are short (20-24 nt) non-coding RNAs that are involved in post-transcriptional regulation of gene expression in multicellular organisms by affecting both the stability and translation of mRNAs. miRNAs are transcribed by RNA polymerase II as part of capped and polyadenylated primary transcripts (pri-miRNAs) that can be either protein-coding or non-coding. The primary transcript is cleaved by the Drosha ribonuclease III enzyme to produce an approximately 70-nt stem-loop precursor miRNA (pre-miRNA), which is further cleaved by the cytoplasmic Dicer ribonuclease to generate the mature miRNA and antisense miRNA star (miRNA*) products. The mature miRNA is incorporated into a RNA-induced silencing complex (RISC), which recognizes target mRNAs through imperfect base pairing with the miRNA and most commonly results in translational inhibition or destabilization of the target mRNA. The RefSeq represents the predicted microRNA stem-loop. [provided by RefSeq, Sep 2009] (NCBI Entrez Gene Database, 693214)
Link: http://www.targetscan.org/cgi-bin/targetscan/vert_70/targetscan.cgi?mirg=hsa-miR-629
Set type: microRNA
Association: target gene-microRNA associations predicted using nonconserved miRNA seed sequences
Measurement: association by computational motif search

Genes (405):
ZFYVE28, ZRANB2, MTRF1L, BRCC3, TCAF1, GALNT5, KIAA0753, RFX4, SNX30, RPL23, VDAC3, EFR3B, CETN2, UBR3, CHRM3, COL4A5, NCAPH2, SFRP2, ROPN1B, GPR6, MUC20, TAX1BP1, CAV2, DOCK5, GAD2,
RASSF8, PIN1, BMP2K, CADPS, NAP1L5, CIDEA, CLDN8, GABRB3, ESRRG, RNPS1, HECW1, RSU1, CFAP97, BRCA1, KRT32, PHYH, TLK2, TMEM154, LOXHD1, ITPRID1, CLDN18, TMSB15A, YPEL5, TJP2, OSBPL8,
PSMB10, GRB2, HEG1, KRT40, TXN, TMEM9B, HYCC1, HDHD2, KCNK2, AGA, RBMX, ALAD, METTL13, LONRF1, MTTP, ZNF33A, NUP88, PIKFYVE, ZACN, CEP55, ZAP70, FBN2, EFCAB5, FAM217A, INSYN2B,
SDR42E1, WEE2, TBX18, GRIPAP1, PRDM11, ZBTB1, KLF16, DOK7, PPBP, ZDHHC17, BTN3A3, BTN3A2, NEDD4L, NCOR1, LTN1, SIN3A, PAXBP1, EPGN, ZNF33B, MRPL19, PIF1, TRIP11, NOM1, H2BC6, EIF1,
CAMKMT, MED14, CLCN5, CSE1L, ANGPTL7, GCNT1, GOLGA8B, BPIFC, SIK3, TENT2, MAP1LC3B2, ZFP1, CENPO, ARLN, CPLX4, NCDN, FANCD2, COL13A1, GNS, METAP2, HOXA1, MIEF2, AMOTL1, COG5, CCR1,
RANBP2, FRZB, KLHL13, CLIC4, DNAJC30, LOC100132146, DIS3L, SIRT5, RRP15, ASPH, MKS1, ATP8A2, SLC44A3, PRLR, XYLB, FLT1, CDH6, MEIOC, ZBTB2, ESPL1, MAP1LC3B, MYC, SV2A, FBXO28, GPR83,
VSTM4, LRP6, GINS4, TACR1, CTRB1, PKIB, CEACAM5, ZNF418, ZNF214, NAT2, DOK6, MGST1, RIOK2, ATF3, RAPH1, ELOVL4, GPX3, DCDC2B, DGKB, DGKE, FEM1C, CCDC137, SETX, LBX1, FAM216B,
ALPK2, ABCA8, RALGAPA2, DND1, NID1, CYRIA, PSMD13, ZNF506, RBMXL1, COMMD3-BMI1, RCBTB2, BMI1, YTHDF2, TRIM33, KBTBD13, MLH3, NUP98, SYS1, PPIE, GALNT6, TNFRSF11B, FSTL4, AOPEP, DENND2C, GPLD1,
HHIPL1, TENT4A, ZNF791, CD200R1L, TMEM106C, SYT10, HNMT, PAX6, DCLRE1C, P2RX5, SLC22A6, GET4, FAP, ARHGAP31, SEZ6L, ZNF563, SCARB2, IQCK, NHLH2, IL11RA, DCDC1, PIGR, PRR5, GPR137B, ZFP3,
HNF4A, KCNJ5, TNIP3, SPATA31D3, GPR180, RHOBTB3, CATSPER1, HUS1, ZGRF1, PRRX1, SLC37A3, THBD, ACKR2, PLA2G5, SLC19A3, FLVCR2, DPH6, GAL3ST1, SLC25A35, ASXL1, COX7A2L, WDR47, PAEP, ADAM10, MASP1,
GLIPR2, TSPAN1, CHKA, ZNF124, EEIG2, PLXDC1, ZNF737, PURB, IGLL1, DMRT3, LOC100505549, SRR, GPC6, CDC50B, RORC, ATP2C1, SLC14A1, CEP350, LAPTM5, ZNF135, DNAJC19, CCR2, GAGE1, EPHB1, GP1BB,
CBX3, MUC5B, AGGF1, LRRC27, BTBD3, FHL2, ADGRB1, HSBP1, CASP14, BCAP29, POC1B-GALNT4, BIK, ZNF382, DUSP23, ZNFX1, TGFB1I1, ZNF510, C17orf100, GALNT4, IL17A, SPIN4, LIF, DIP2A, GOLGA6L10, TMF1,
LUC7L2, NKAIN2, MAP2K7, TPRX1, SPINK5, MID1, SLC44A2, KRIT1, HAUS2, C10orf105, ADAM28, ELL, MRPS27, IL17RA, FHOD3, VPS13A, CACNA1D, STK4, PI4KA, CSMD1, ATP8B2, PPM1B, DDHD1, SH3RF1, APOO,
JPH2, CSDC2, MOV10L1, MOCS2, CLCA1, PRXL2B, NECAB2, PLEKHH2, JAM3, RALYL, ST8SIA1, EPG5, MARCHF8, HS3ST1, KCNA3, CSAD, MAML2, TMEM87A, UBE2G1, PHLDB2, MARS2, PSME4, SPATA6, MECR, SMG5,
WDR20, WAC, RASSF3, DENND6A, ZCCHC4, IL2RB, SLC34A2, SLC16A6, AIDA, KLHL24, PLCB3, L2HGDH, ANKRD65, DOCK8-AS1, GPI, ALOX12, CTU1, ARSA, CAV1, MAP3K8, JADE3, CLSTN2, TRAF6, CENPQ, RIC1,
NKAIN3, PPP1R2, RXRB, ZNF300, BRINP1, TDRD1, PHTF2, GLIPR1, AZIN1, SLC17A8, ZNF681, COL20A1, FOXQ1, CDON, SLC4A7, ZSCAN9, ATP11AUN, PCDH17, MCM3, AGTR2, ADAMTS17, SEPHS2, SNX18, LUZP2, TCP10L2,
THAP2, SMAP1, VPS36, LAX1, ZDHHC15
